microRNA set: Kif5c
Species: Mus musculus
Database: miEAA, miRTarBase mature

microRNAs (10):
- mmu-miR-124-3p
- mmu-miR-17-5p
- mmu-miR-181a-5p
- mmu-miR-301b-3p
- mmu-miR-30e-5p
- mmu-miR-324-3p
- mmu-miR-340-5p
- mmu-miR-34b-5p
- mmu-miR-425-5p
- mmu-miR-9-5p
